# acute conjunctivitis

Organism: Homo sapiens
Source: Harmonizome dataset DISEASES Text-mining Gene-Disease Association Evidence Scores
Set type: disease
Association: gene-disease associations from automated text-mining of biomedical literature
Measurement: association by text-mining

Genes (21):
OCA2, GLYATL1, PRKCG, PLG, ACVR1, FH, TYR, ACVRL1, WDFY2, MC1R, GPI, APPL1, PSEN2, LYZ, PTER, HBB, SAA1, TNC, TSPO, TLR4, FN1
